Organism: Homo sapiens
Source: DSigDB
Evidence: approved drug, PubChem bioassay activity

Targets (11):
- ABCB1 (ATP binding cassette subfamily B member 1)
- ADRB1 (adrenoceptor beta 1): Ki 0.00052 uM; IC50 0.000921 uM; Kd 0.0024 uM; Kd 0.00263 uM
- ADRB2 (adrenoceptor beta 2): Ki 0.0004 uM; Kd 0.000537 uM; IC50 0.000549 uM; Kd 0.000661 uM
- ADRB3 (adrenoceptor beta 3): IC50 0.088 uM; Kd 0.16596 uM; Kd 1.0 uM
- GLA (galactosidase alpha): Potency 10.0 uM
- HTR1A (5-hydroxytryptamine receptor 1A): Ki 0.0224 uM; Ki 0.024 uM; EC50 0.027 uM; Ki 0.0811 uM
- HTR1E (5-hydroxytryptamine receptor 1E)
- HTR2A (5-hydroxytryptamine receptor 2A)
- HTR2B (5-hydroxytryptamine receptor 2B)
- NPY1R (neuropeptide Y receptor Y1)
- NPY2R (neuropeptide Y receptor Y2)

Compound: pindolol
